# leukocyte cell-cell adhesion (GO:0007159)

Organism: Homo sapiens
Source: miEAA, GO Annotations indirect mature

microRNAs (548):
hsa-let-7a-2-3p, hsa-let-7b-5p, hsa-let-7c-3p, hsa-let-7g-3p, hsa-miR-1-3p, hsa-miR-106a-5p, hsa-miR-106b-5p, hsa-miR-1180-3p, hsa-miR-122-5p, hsa-miR-1226-5p, hsa-miR-1237-5p, hsa-miR-124-3p, hsa-miR-1247-3p, hsa-miR-1249-5p, hsa-miR-1252-3p, hsa-miR-1255a, hsa-miR-1255b-5p, hsa-miR-1256, hsa-miR-1257, hsa-miR-125a-3p, hsa-miR-125a-5p, hsa-miR-126-3p, hsa-miR-1273h-3p, hsa-miR-1275, hsa-miR-1277-5p,
hsa-miR-1285-3p, hsa-miR-1294, hsa-miR-130a-3p, hsa-miR-130a-5p, hsa-miR-130b-3p, hsa-miR-1321, hsa-miR-133a-3p, hsa-miR-134-5p, hsa-miR-1343-3p, hsa-miR-1343-5p, hsa-miR-135a-5p, hsa-miR-136-5p, hsa-miR-141-5p, hsa-miR-142-5p, hsa-miR-143-3p, hsa-miR-144-3p, hsa-miR-144-5p, hsa-miR-145-5p, hsa-miR-1468-3p, hsa-miR-1468-5p, hsa-miR-146a-5p, hsa-miR-148a-3p, hsa-miR-148b-3p, hsa-miR-149-3p, hsa-miR-149-5p,
hsa-miR-155-5p, hsa-miR-15a-3p, hsa-miR-17-3p, hsa-miR-17-5p, hsa-miR-181a-5p, hsa-miR-181b-5p, hsa-miR-181c-5p, hsa-miR-181d-5p, hsa-miR-1827, hsa-miR-183-3p, hsa-miR-183-5p, hsa-miR-184, hsa-miR-186-3p, hsa-miR-186-5p, hsa-miR-18a-5p, hsa-miR-190a-3p, hsa-miR-1910-3p, hsa-miR-1910-5p, hsa-miR-1914-3p, hsa-miR-1915-3p, hsa-miR-192-5p, hsa-miR-196a-3p, hsa-miR-1976, hsa-miR-19a-3p, hsa-miR-19b-3p,
hsa-miR-200a-3p, hsa-miR-200b-3p, hsa-miR-200c-3p, hsa-miR-203a-3p, hsa-miR-204-5p, hsa-miR-205-5p, hsa-miR-2054, hsa-miR-20a-5p, hsa-miR-20b-5p, hsa-miR-21-5p, hsa-miR-211-3p, hsa-miR-2114-3p, hsa-miR-2114-5p, hsa-miR-2115-5p, hsa-miR-2116-5p, hsa-miR-212-5p, hsa-miR-214-3p, hsa-miR-215-5p, hsa-miR-218-5p, hsa-miR-219b-3p, hsa-miR-22-5p, hsa-miR-221-3p, hsa-miR-221-5p, hsa-miR-222-3p, hsa-miR-223-3p,
hsa-miR-224-3p, hsa-miR-2276-5p, hsa-miR-23a-3p, hsa-miR-23a-5p, hsa-miR-23b-3p, hsa-miR-23b-5p, hsa-miR-23c, hsa-miR-24-3p, hsa-miR-2467-3p, hsa-miR-2467-5p, hsa-miR-25-3p, hsa-miR-25-5p, hsa-miR-26b-5p, hsa-miR-27a-3p, hsa-miR-27b-3p, hsa-miR-296-3p, hsa-miR-297, hsa-miR-29a-3p, hsa-miR-29b-3p, hsa-miR-29c-3p, hsa-miR-300, hsa-miR-301a-3p, hsa-miR-301b-3p, hsa-miR-302a-3p, hsa-miR-302b-3p,
hsa-miR-302b-5p, hsa-miR-302c-3p, hsa-miR-302d-3p, hsa-miR-302d-5p, hsa-miR-302e, hsa-miR-302f, hsa-miR-3065-5p, hsa-miR-3074-5p, hsa-miR-30a-5p, hsa-miR-30b-3p, hsa-miR-30c-5p, hsa-miR-31-5p, hsa-miR-3116, hsa-miR-3120-5p, hsa-miR-3126-5p, hsa-miR-3127-5p, hsa-miR-3144-5p, hsa-miR-3145-5p, hsa-miR-3148, hsa-miR-3151-5p, hsa-miR-3152-3p, hsa-miR-3165, hsa-miR-3175, hsa-miR-3180, hsa-miR-3180-3p,
hsa-miR-3182, hsa-miR-3183, hsa-miR-3184-5p, hsa-miR-3185, hsa-miR-3186-3p, hsa-miR-3187-5p, hsa-miR-3188, hsa-miR-3189-3p, hsa-miR-3191-3p, hsa-miR-3196, hsa-miR-3199, hsa-miR-32-5p, hsa-miR-324-3p, hsa-miR-328-3p, hsa-miR-329-3p, hsa-miR-331-3p, hsa-miR-335-5p, hsa-miR-338-3p, hsa-miR-340-5p, hsa-miR-342-3p, hsa-miR-345-3p, hsa-miR-345-5p, hsa-miR-346, hsa-miR-34a-5p, hsa-miR-34b-3p,
hsa-miR-3529-3p, hsa-miR-3609, hsa-miR-3612, hsa-miR-3613-3p, hsa-miR-3613-5p, hsa-miR-3614-5p, hsa-miR-362-3p, hsa-miR-3622b-5p, hsa-miR-363-3p, hsa-miR-363-5p, hsa-miR-365a-5p, hsa-miR-365b-5p, hsa-miR-3660, hsa-miR-3662, hsa-miR-3664-5p, hsa-miR-3666, hsa-miR-3667-5p, hsa-miR-367-3p, hsa-miR-3670, hsa-miR-3672, hsa-miR-3677-5p, hsa-miR-3678-3p, hsa-miR-3686, hsa-miR-3688-3p, hsa-miR-3689d,
hsa-miR-3691-3p, hsa-miR-3691-5p, hsa-miR-371a-5p, hsa-miR-371b-5p, hsa-miR-372-3p, hsa-miR-372-5p, hsa-miR-373-3p, hsa-miR-373-5p, hsa-miR-375-3p, hsa-miR-377-3p, hsa-miR-377-5p, hsa-miR-378a-5p, hsa-miR-383-3p, hsa-miR-3910, hsa-miR-3924, hsa-miR-3929, hsa-miR-3934-5p, hsa-miR-3941, hsa-miR-3942-3p, hsa-miR-3975, hsa-miR-410-3p, hsa-miR-422a, hsa-miR-423-5p, hsa-miR-4252, hsa-miR-4257,
hsa-miR-4262, hsa-miR-4266, hsa-miR-4268, hsa-miR-4270, hsa-miR-4271, hsa-miR-4279, hsa-miR-4284, hsa-miR-4292, hsa-miR-4294, hsa-miR-4295, hsa-miR-4300, hsa-miR-4308, hsa-miR-4316, hsa-miR-4325, hsa-miR-4424, hsa-miR-4432, hsa-miR-4433a-3p, hsa-miR-4433b-3p, hsa-miR-4435, hsa-miR-4438, hsa-miR-4441, hsa-miR-4447, hsa-miR-4448, hsa-miR-4452, hsa-miR-4455,
hsa-miR-4469, hsa-miR-4472, hsa-miR-4478, hsa-miR-4488, hsa-miR-4489, hsa-miR-4493, hsa-miR-4499, hsa-miR-4510, hsa-miR-4513, hsa-miR-451b, hsa-miR-4521, hsa-miR-4522, hsa-miR-4524a-3p, hsa-miR-4525, hsa-miR-4526, hsa-miR-4529-5p, hsa-miR-4530, hsa-miR-4534, hsa-miR-4536-5p, hsa-miR-454-3p, hsa-miR-455-3p, hsa-miR-4633-3p, hsa-miR-4636, hsa-miR-4640-5p, hsa-miR-4643,
hsa-miR-4649-3p, hsa-miR-4652-3p, hsa-miR-4652-5p, hsa-miR-466, hsa-miR-4662a-5p, hsa-miR-4665-5p, hsa-miR-4666a-5p, hsa-miR-4667-3p, hsa-miR-4677-5p, hsa-miR-4683, hsa-miR-4696, hsa-miR-4697-3p, hsa-miR-4697-5p, hsa-miR-4698, hsa-miR-4711-3p, hsa-miR-4716-3p, hsa-miR-4719, hsa-miR-4720-5p, hsa-miR-4722-3p, hsa-miR-4722-5p, hsa-miR-4723-3p, hsa-miR-4723-5p, hsa-miR-4725-3p, hsa-miR-4725-5p, hsa-miR-4726-5p,
hsa-miR-4728-5p, hsa-miR-4731-3p, hsa-miR-4731-5p, hsa-miR-4733-5p, hsa-miR-4735-5p, hsa-miR-4739, hsa-miR-4740-3p, hsa-miR-4742-3p, hsa-miR-4743-3p, hsa-miR-4747-5p, hsa-miR-4753-5p, hsa-miR-4756-5p, hsa-miR-4764-3p, hsa-miR-4766-5p, hsa-miR-4768-3p, hsa-miR-4775, hsa-miR-4779, hsa-miR-4789-3p, hsa-miR-4789-5p, hsa-miR-4793-3p, hsa-miR-4795-5p, hsa-miR-4796-3p, hsa-miR-4797-5p, hsa-miR-4799-3p, hsa-miR-4801,
hsa-miR-485-5p, hsa-miR-486-3p, hsa-miR-493-5p, hsa-miR-495-5p, hsa-miR-498-5p, hsa-miR-5010-5p, hsa-miR-5011-5p, hsa-miR-506-3p, hsa-miR-506-5p, hsa-miR-508-5p, hsa-miR-5089-5p, hsa-miR-5092, hsa-miR-5093, hsa-miR-512-3p, hsa-miR-513a-5p, hsa-miR-517a-3p, hsa-miR-5189-5p, hsa-miR-5190, hsa-miR-5194, hsa-miR-5196-5p, hsa-miR-519a-3p, hsa-miR-519b-3p, hsa-miR-519c-3p, hsa-miR-519d-3p, hsa-miR-519d-5p,
hsa-miR-520a-3p, hsa-miR-520b-3p, hsa-miR-520c-3p, hsa-miR-520d-3p, hsa-miR-520e-3p, hsa-miR-520g-3p, hsa-miR-520h, hsa-miR-522-3p, hsa-miR-526b-3p, hsa-miR-532-5p, hsa-miR-548ae-3p, hsa-miR-548ah-3p, hsa-miR-548ah-5p, hsa-miR-548aj-3p, hsa-miR-548aj-5p, hsa-miR-548am-3p, hsa-miR-548aq-3p, hsa-miR-548at-5p, hsa-miR-548aw, hsa-miR-548az-5p, hsa-miR-548f-5p, hsa-miR-548g-5p, hsa-miR-548j-3p, hsa-miR-548n, hsa-miR-548t-5p,
hsa-miR-548x-3p, hsa-miR-548x-5p, hsa-miR-556-5p, hsa-miR-5580-3p, hsa-miR-5586-3p, hsa-miR-5588-5p, hsa-miR-5589-5p, hsa-miR-5590-3p, hsa-miR-5591-5p, hsa-miR-567, hsa-miR-5681a, hsa-miR-5694, hsa-miR-5698, hsa-miR-574-5p, hsa-miR-582-3p, hsa-miR-584-3p, hsa-miR-584-5p, hsa-miR-590-3p, hsa-miR-590-5p, hsa-miR-596, hsa-miR-603, hsa-miR-605-3p, hsa-miR-6074, hsa-miR-6077, hsa-miR-6086,
hsa-miR-612, hsa-miR-6126, hsa-miR-6127, hsa-miR-6129, hsa-miR-6130, hsa-miR-6133, hsa-miR-6134, hsa-miR-615-3p, hsa-miR-615-5p, hsa-miR-616-5p, hsa-miR-619-5p, hsa-miR-625-3p, hsa-miR-625-5p, hsa-miR-627-3p, hsa-miR-630, hsa-miR-637, hsa-miR-640, hsa-miR-642a-3p, hsa-miR-642a-5p, hsa-miR-642b-3p, hsa-miR-646, hsa-miR-6499-3p, hsa-miR-650, hsa-miR-6500-3p, hsa-miR-6500-5p,
hsa-miR-6501-3p, hsa-miR-6504-3p, hsa-miR-6506-5p, hsa-miR-6507-5p, hsa-miR-6508-3p, hsa-miR-651-3p, hsa-miR-651-5p, hsa-miR-6511a-5p, hsa-miR-6512-3p, hsa-miR-6512-5p, hsa-miR-6514-3p, hsa-miR-6516-5p, hsa-miR-658, hsa-miR-661, hsa-miR-664b-5p, hsa-miR-665, hsa-miR-6719-3p, hsa-miR-6720-5p, hsa-miR-6726-5p, hsa-miR-6727-3p, hsa-miR-6730-3p, hsa-miR-6731-5p, hsa-miR-6734-5p, hsa-miR-6738-5p, hsa-miR-6742-3p,
hsa-miR-6742-5p, hsa-miR-6745, hsa-miR-6746-5p, hsa-miR-6747-3p, hsa-miR-6748-5p, hsa-miR-6754-5p, hsa-miR-6756-5p, hsa-miR-6764-5p, hsa-miR-6766-5p, hsa-miR-6768-3p, hsa-miR-6769b-3p, hsa-miR-6770-5p, hsa-miR-6772-3p, hsa-miR-6778-3p, hsa-miR-6780b-5p, hsa-miR-6783-3p, hsa-miR-6783-5p, hsa-miR-6785-5p, hsa-miR-6790-3p, hsa-miR-6791-5p, hsa-miR-6794-5p, hsa-miR-6796-5p, hsa-miR-6797-5p, hsa-miR-6798-5p, hsa-miR-6800-5p,
hsa-miR-6802-5p, hsa-miR-6807-5p, hsa-miR-6808-5p, hsa-miR-6810-5p, hsa-miR-6816-5p, hsa-miR-6818-5p, hsa-miR-6821-3p, hsa-miR-6822-3p, hsa-miR-6823-3p, hsa-miR-6824-5p, hsa-miR-6825-5p, hsa-miR-6830-5p, hsa-miR-6834-5p, hsa-miR-6844, hsa-miR-6845-3p, hsa-miR-6846-5p, hsa-miR-6848-5p, hsa-miR-6849-3p, hsa-miR-6851-5p, hsa-miR-6852-5p, hsa-miR-6853-5p, hsa-miR-6855-3p, hsa-miR-6856-3p, hsa-miR-6860, hsa-miR-6864-3p,
hsa-miR-6865-3p, hsa-miR-6867-5p, hsa-miR-6870-5p, hsa-miR-6875-5p, hsa-miR-6878-3p, hsa-miR-6883-5p, hsa-miR-6884-5p, hsa-miR-6888-3p, hsa-miR-6888-5p, hsa-miR-6892-3p, hsa-miR-6893-5p, hsa-miR-6894-3p, hsa-miR-7106-5p, hsa-miR-7110-3p, hsa-miR-7111-5p, hsa-miR-7113-5p, hsa-miR-7151-3p, hsa-miR-7152-5p, hsa-miR-7160-5p, hsa-miR-759, hsa-miR-764, hsa-miR-765, hsa-miR-766-3p, hsa-miR-769-5p, hsa-miR-7703,
hsa-miR-7977, hsa-miR-8052, hsa-miR-8065, hsa-miR-8073, hsa-miR-8085, hsa-miR-8485, hsa-miR-873-3p, hsa-miR-885-5p, hsa-miR-888-3p, hsa-miR-889-3p, hsa-miR-9-3p, hsa-miR-920, hsa-miR-92a-2-5p, hsa-miR-92a-3p, hsa-miR-92b-3p, hsa-miR-93-5p, hsa-miR-939-3p, hsa-miR-939-5p, hsa-miR-940, hsa-miR-9500, hsa-miR-96-3p, hsa-miR-98-5p, hsa-miR-99b-3p
